Set: Prostatic Intraepithelial Neoplasias
Species: Homo sapiens
Database: Harmonizome dataset DisGeNET Gene-Disease Associations
Link: https://www.disgenet.org/browser/0/1/0/C0282612
Set type: disease
Association: gene-disease associations curated from genetic association studies
Measurement: genetic association by data aggregation from genome-wide association and other genetic association studies

Genes (220):
ABCA5, AGER, AGO2, AGR2, AKAP12, AKT1, ALKBH3, ALOX12, ALOX15, AMACR, ANG, ANXA1, ANXA2, APRT, AR, AREG, ARRB2, ATF3, AURKA, BCL2, BMI1, BMX, CAV1, CBX4, CCND1,
CDH1, CDKN1B, CDKN2A, CEACAM1, CEACAM5, CHKA, CIB1, CLCA2, CLDN3, CLU, COP1, CREB3L4, CST3, CTNNB1, CTSK, CTSZ, CYP7B1, DCTN6, DNMT1, DPT, DRG1, DUSP1, DYNLL1, EAF1, EAF2,
EGFR, ELAC2, ELL2, ENPP1, ENTPD5, EPOR, ERBB2, ERBB3, ERG, ESR1, ESR2, ETV1, EZR, F2RL2, FAS, FASN, FGF10, FLT1, FOXA1, FOXP3, FYN, GDF15, GLIPR1, GORASP1, GRN,
GSTA1, GSTP1, HDAC1, HGF, HIC1, HIF1A, HMOX1, HOXB13, HPGDS, HSP90AA1, IFI27, IGF1, IGF2, IGFBP2, IGFBP3, IGFBP5, IL27, INSL3, IQGAP2, IRS2, KDM4A, KLF4, KLK15, KLK3, KLK4,
KRT14, KRT19, KRT8, LGR4, LMNA, LOC105371045, LONP1, MAN2C1, MCM7, MET, MFAP1, MGMT, MIB1, MICAL2, MKI67, MME, MMP1, MMP14, MMP2, MMP26, MMP7, MMP9, MOK, MRC1, MT-CO2,
MT2A, MTA1, MYC, MYO1C, MYO1E, NDRG1, NEFL, NME1, NPEPPS, NR2C2, OLFM4, OPRD1, OR51E1, OR51E2, PARD3, PDZD2, PIK3CA, PIK3CB, PIK3CD, PIK3CG, PIM1, PIN1, PIN4, PITX2, PLAG1,
PLAU, PLAUR, PLK1, PMS1, PMS2, PNN, PROS1, PSAT1, PSCA, PSMD9, PTEN, PTGS2, PTK2, PTMA, PTOV1, QSOX1, RALGAPA2, RAP1GDS1, RARB, RECK, RELA, RXRA, S100A1, S100A8, S100A9,
S100B, SAT2, SCGB1A1, SENP1, SERPINA5, SET, SETD2, SGK1, SIRT1, SLC43A1, SMAD2, SMOX, SOX9, SPP1, SRPX, STAT6, SYT1, TACSTD2, TERF1, TGFB2, TICAM2, TIMP1, TIMP4, TLR5, TMED7,
TMED7-TICAM2, TMPRSS2, TNFRSF25, TNRC6A, TOP2B, TP53, TP63, TRAM1, TRAP1, TRPM4, TSPAN13, TSPO, TWIST2, VEGFA, VIM, VTA1, WNK1, WNT10B, ZBED1, ZNRD2
